Gene set: TG(18:0/20:4(5Z,8Z,11Z,14Z)/20:1(11Z))
Species: Homo sapiens
Database: Harmonizome dataset HMDB Metabolites of Enzymes
Link: http://www.hmdb.ca/metabolites/HMDB45189
Set type: metabolite
Association: protein-metabolite associations by manual literature curation
Measurement: association by literature curation

Genes (34):
- MOGAT3 (monoacylglycerol O-acyltransferase 3)
- PNPLA4 (patatin like domain 4, phospholipase and triacylglycerol lipase)
- PNLIPRP2 (pancreatic lipase related protein 2 (gene/pseudogene))
- APOA5 (apolipoprotein A5)
- MOGAT1 (monoacylglycerol O-acyltransferase 1)
- MGLL (monoglyceride lipase)
- PNPLA3 (patatin like domain 3, 1-acylglycerol-3-phosphate O-acyltransferase)
- PLB1 (phospholipase B1)
- MTTP (microsomal triglyceride transfer protein)
- CPT1A (carnitine palmitoyltransferase 1A)
- APOC3 (apolipoprotein C3)
- DGAT1 (diacylglycerol O-acyltransferase 1)
- APOA1 (apolipoprotein A1)
- LIPC (lipase C, hepatic type)
- LIPE (lipase E, hormone sensitive type)
- APOE (apolipoprotein E)
- LPL (lipoprotein lipase)
- PNLIPRP1 (pancreatic lipase related protein 1)
- SLC27A1 (solute carrier family 27 member 1)
- CETP (cholesteryl ester transfer protein)
- LIPG (lipase G, endothelial type)
- APOA4 (apolipoprotein A4)
- APOB (apolipoprotein B)
- CES1 (carboxylesterase 1)
- CPT1B (carnitine palmitoyltransferase 1B)
- CEL (carboxyl ester lipase)
- LIPA (lipase A, lysosomal acid type)
- PNLIP (pancreatic lipase)
- CD36 (CD36 molecule (CD36 blood group))
- DGAT2 (diacylglycerol O-acyltransferase 2)
- CPT2 (carnitine palmitoyltransferase 2)
- MOGAT2 (monoacylglycerol O-acyltransferase 2)
- P4HB (prolyl 4-hydroxylase subunit beta)
- LIPF (lipase F, gastric type)
